ubiquitin-ubiquitin ligase activity
Danio rerio, Gene Ontology annotations

Isoenergetic transfer of ubiquitin from one protein to an existing ubiquitin chain via the reaction X-ubiquitin + Y-ubiquitin = Y-ubiquitin-ubiquitin + X, where both the X-ubiquitin and Y-ubiquitin-ubiquitin linkages are thioester bonds between the C-terminal glycine of ubiquitin and a sulfhydryl side group of a cysteine residue.

Identifier: GO:0034450
Synonyms: E4
Parent terms: is a ubiquitin protein ligase activity
Aspect: molecular function
Evidence codes: IBA biological aspect of ancestor; IEA electronic annotation

Genes annotated directly (3):
- ube4a (ubiquitination factor E4A (UFD2 homolog, yeast)): enables, IEA; IBA
- ube4b (ubiquitination factor E4B, UFD2 homolog (S. cerevisiae)): enables, IEA
- ubox5 (U-box domain containing 5): enables, IBA
